Organism: Homo sapiens
Source: ChEA3 tissue library, lung
Content: genes co-expressed with the factor in samples of this tissue

Co-expressed genes (300):
LENG8, AHSA2P, MYO15B, HERC2P2, ENGASE, MAN2C1, SRRM2, CREBZF, GOLGA8B, PILRB, CICP14, PKD1P1, HNRNPH1, DNHD1, STAG3L5P, SNRNP70, SFSWAP, ADAMTS10, PAN2, ENOSF1, ZDHHC11, MAMDC4, NFAT5, DENND11, HECTD4,
PDE8B, CCDC57, GABBR1, TUBGCP6, MLPH, PNPLA7, MTUS1, GIGYF1, PDE8A, SLC25A29, TAF1C, IFT140, TTLL3, PCED1A, FAM156A, ASIC3, NRBP2, RBM33, NSUN5P1, CYTH2, LUC7L3, RP11-958N24.1, CPEB2, DENND3, ZBTB40,
WASH5P, RAB11FIP1P1, KSR1, TBC1D8, KIFC3, PLXNB1, ZNF862, SREK1, CDK5RAP3, DNAAF9, ABCC2, NPEPL1, NEIL1, GLIS3, MYO18A, NPIPA1, FNBP4, HEXD, JMJD7-PLA2G4B, TMEM94, CCNL2, PTPRM, ALS2CL, ECHDC2, EME2,
SLC23A2, AC004022.8, ZZEF1, RNF213, OGT, ACIN1, NBEA, LMNTD2, PHKA2, MAPK8IP3, CLCN6, ARHGEF2, SUGP2, CIRBP, GOLGA8A, GRIPAP1, FAM193B, GABRE, SGSM2, YJEFN3, DDX17, PKD1, ZXDC, AGAP6, GPR135,
KANSL1, GOLGA2P7, KMT2D, PABPC1L, SLFNL1, WDR27, OGA, SLC25A27, RBM6, SLC22A3, AP1G2, UBP1, KHNYN, DMTF1, DNM1, EP400, STX2, AKR1C2, RP11-367O10.1, SYNE2, NBPF22P, MC1R, ABCC3, SARM1, CH507-42P11.8,
PDXK, HERC2P9, SETD5, SLCO1C1, RP11-470B22.1, CPSF7, CTD-2571E19.3, MLLT10, HDAC7, TMEM198B, THBS3, STK36, DGKD, MATCAP1, MARCKSL1P1, CTD-2146O16.1, SYMPK, TAS2R3, DCAF8, CENATAC, AP000769.1, STAT6, RBPMS, VPS13A, NBEAL2,
DYNC1LI2, FHIP1B, IGF1R, TXLNGY, FUS, CFAP44, SHANK2, SLC22A5, TMEM74B, MLLT6, TNS2, SHANK3, NPIPB9, RP11-274J7.3, PHYKPL, CHKB-CPT1B, AOPEP, ZNF337, CLK2, GOLGA6L5P, ARGLU1, KDM5D, RP4-816N1.8, ACACA, MBD6,
SPTBN1, CLCN7, RBM26, GGA3, KAT2A, AC018463.4, OBSCN, NR2C2, ANKHD1, KMT2B, RBM25, HERC2, RIMKLB, AP000347.2, TSC1, ZDHHC11B, SRSF5, LGSN, OR13H1, STAG3, RPL6P7, POGZ, CHKB, SLC9A8, SNX18P3,
RANBP10, LRRC37A2, MAP3K12, WDR6, ABCA5, CCNT2, MPP3, ABR, TARBP1, PLEKHM1P1, SF1, SMG1, GOLGA6L9, RP11-1212A22.4, SLC7A6, AKR1C1, MTND5P19, SRSF11, TSSK4, LRRC37A4P, CRAMP1, LDHAL6B, TSC2, NR4A1, EZH1,
CTD-2010I16.1, NKTR, TPCN1, COL4A3, ARAP1, INO80E, KIAA0319, PKD1P6, ZDHHC17, CPT1B, DAPK1, MLXIP, AC073109.2, LARP4B, LHX4, SNX18P13, SMG1P5, MINK1, SHTN1, RAB11FIP3, ANKRD18A, CDY5P, CDY9P, OR13K1P, ADCY6,
NDUFB4P2, JAKMIP3, CABIN1, DUOX1, NPIPB5, ARHGEF28, ZSWIM8, ZNF514, TAS2R20, WDR11, SF3A3P1, GPCPD1, MCM3AP, SMAD6, MYRF, PROB1, CNTNAP3P2, RP11-1212A22.1, FHOD1, SH2B1, PRPF3, NPIPB3, CDK10, RBM17P2, WDR81,
SLC23A1, TIA1, CROCC, ZNF740, LCAT, NDUFS5P1, SNX18P12, TRPV1, VEGFA, ACSS1, SUPT7L, LAMA5, TNS3, TYRO3P, KIFC2, VPS13C, SYNGAP1, RP11-357E16.1, AL589743.1, WSB1, FMNL2, IFT172, ZNF592, AKAP17A, SETD1B

Transcription factor: MZF1 (myeloid zinc finger 1)
